# PMC4435780 F1

Organism: Homo sapiens
Source: Enrichr library PFOCR Pathways 2023
Set type: genes read from a pathway figure of a published paper
Resource: https://pfocr.wikipathways.org/

Genes (9):
- PRDM16 (PR/SET domain 16)
- ATF2 (activating transcription factor 2)
- PLIN1 (perilipin 1)
- UCP1 (uncoupling protein 1)
- SIRT1 (sirtuin 1)
- TRPM8 (transient receptor potential cation channel subfamily M member 8)
- PPARA (peroxisome proliferator activated receptor alpha)
- AR (androgen receptor)
- BMP7 (bone morphogenetic protein 7)

Study: PMC4435780
